HOMOHYPOTAURINE
Homo sapiens, Probes & Drugs

Targets (19):
- GABRA2 (gamma-aminobutyric acid type A receptor subunit alpha2): biochemical pActivity 6.33
- GABBR2 (gamma-aminobutyric acid type B receptor subunit 2): biochemical pActivity 7.22
- GABRG1 (gamma-aminobutyric acid type A receptor subunit gamma1): biochemical pActivity 6.33
- GABRA3 (gamma-aminobutyric acid type A receptor subunit alpha3): biochemical pActivity 6.33
- GABRR1 (gamma-aminobutyric acid type A receptor subunit rho1): cellular pActivity 5.34
- GABBR1 (gamma-aminobutyric acid type B receptor subunit 1): biochemical pActivity 7.22
- GABRE (gamma-aminobutyric acid type A receptor subunit epsilon): biochemical pActivity 6.33
- GABRQ (gamma-aminobutyric acid type A receptor subunit theta): biochemical pActivity 6.33
- GABRG3 (gamma-aminobutyric acid type A receptor subunit gamma3): biochemical pActivity 6.33
- GABRD (gamma-aminobutyric acid type A receptor subunit delta): biochemical pActivity 6.33
- GABRB1 (gamma-aminobutyric acid type A receptor subunit beta1): biochemical pActivity 6.33
- GABRA6 (gamma-aminobutyric acid type A receptor subunit alpha6): biochemical pActivity 6.33
- GABRB2 (gamma-aminobutyric acid type A receptor subunit beta2): biochemical pActivity 6.33
- GABRA4 (gamma-aminobutyric acid type A receptor subunit alpha4): biochemical pActivity 6.33
- GABRP (gamma-aminobutyric acid type A receptor subunit pi): biochemical pActivity 6.33
- GABRG2 (gamma-aminobutyric acid type A receptor subunit gamma2): biochemical pActivity 6.33
- GABRA5 (gamma-aminobutyric acid type A receptor subunit alpha5): biochemical pActivity 6.33
- GABRA1 (gamma-aminobutyric acid type A receptor subunit alpha1): biochemical pActivity 6.33
- GABRB3 (gamma-aminobutyric acid type A receptor subunit beta3): biochemical pActivity 6.33
